# UUCUGGC

Organism: Mus musculus
Source: miEAA, miRBase Seed family mature

microRNAs (1):
mmu-miR-5623-3p
